Organism: Homo sapiens
Source: DisGeNET, all sources
Class: Finding

Score 0.1 to 0.3 (6):
CREBBP EP300 TWIST1 LMBR1 HYLS1 KIF7

Disease: Duplication of phalanx of hallux
UMLS: C1860164
